Organism: Candida tropicalis MYA-3404
Source: Gene Ontology annotations
Aspect: molecular function
Evidence codes: IEA electronic annotation

Genes annotated directly (1):
- GCN5: enables, IEA

GO term: histone H3K14 acetyltransferase activity
Catalysis of the reaction: acetyl-CoA + histone H3 L-lysine (position 14) = CoA + histone H3 N6-acetyl-L-lysine (position 14).
Identifier: GO:0036408
Synonyms: histone acetylase activity (H3-K14 specific); histone acetyltransferase activity (H3-K14 specific); histone H3-K14 acetyltransferase activity; histone lysine N-acetyltransferase activity (H3-K14 specific)
Parent terms: is a histone H3 acetyltransferase activity
